Organism: Homo sapiens
Source: Gene Ontology annotations
Aspect: molecular function
Evidence codes: IBA biological aspect of ancestor; IDA direct assay; IEA electronic annotation; ISS sequence or structural similarity; TAS traceable author statement

Genes annotated directly (11):
- EPB41L3 (erythrocyte membrane protein band 4.1 like 3): enables, TAS (occurs in neuron) PMID:21966409
- SPTBN4 (spectrin beta, non-erythrocytic 4): enables, TAS PMID:11086001
- HIP1R (huntingtin interacting protein 1 related): enables, IBA
- PALM (paralemmin): enables, IEA
- HIP1 (huntingtin interacting protein 1): enables, IBA
- SYN1 (synapsin I): enables, TAS PMID:2110562
- ANK3 (ankyrin 3): enables, ISS
- DCTN2 (dynactin subunit 2): contributes to, IBA
- ACTR1A (actin related protein 1A): contributes to, IBA
- ACTR1B (actin related protein 1B): contributes to, IBA
- JUP (junction plakoglobin): enables, IDA PMID:9049256

GO term: cytoskeletal protein-membrane anchor activity
The binding activity of a molecule that brings together a cytoskeletal protein or protein complex and a plasma membrane lipid or membrane-associated protein, in order to maintain the localization of the cytoskeleton at a specific cortical membrane location.
Identifier: GO:0106006
Synonyms: cytoskeletal protein to membrane recruiting activity
Parent terms: is a cytoskeletal adaptor activity; is a protein-membrane adaptor activity
